# synaptic target inhibition (GO:0016201)

Organism: Drosophila melanogaster
Source: FlyEnrichr library GO Biological Process 2018
Set type: genes annotated to a Gene Ontology biological process

Genes (11):
- Lsp2 (Larval serum protein 2)
- Sema2a (Semaphorin 2a)
- dsh (dishevelled)
- Glt (Glutactin)
- Drl-2 (Derailed 2)
- Wnt4 (Wnt oncogene analog 4)
- Sulf1 (Sulfated)
- beat-IIIc (beaten path IIIc)
- CG6867 (uncharacterized protein)
- Tl (Toll)
- fz2 (frizzled 2)
